# BL3816 (C12orf5)

Organism: Homo sapiens
Source: Harmonizome dataset NURSA Protein Complexes
Set type: protein complex
Association: protein-protein complex associations by identification of protein in complex recovered using IP-MS
Measurement: protein complex by immuno-precipitation followed by mass spectrometry

Genes (62):
- HSPA5 (heat shock protein family A (Hsp70) member 5)
- UBQLN1 (ubiquilin 1)
- BRMS1 (BRMS1 transcriptional repressor and anoikis regulator)
- DDX5 (DEAD-box helicase 5)
- MYH11 (myosin heavy chain 11)
- HSPA6 (heat shock protein family A (Hsp70) member 6)
- HNRNPM (heterogeneous nuclear ribonucleoprotein M)
- HSPA2 (heat shock protein family A (Hsp70) member 2)
- RAB11A (RAB11A, member RAS oncogene family)
- TRIP13 (thyroid hormone receptor interactor 13)
- SIN3B (SIN3 transcription regulator family member B)
- DDX17 (DEAD-box helicase 17)
- SAP130 (Sin3A associated protein 130)
- RBBP7 (RB binding protein 7, chromatin remodeling factor)
- HSPB1 (heat shock protein family B (small) member 1)
- SAP30L (SAP30 like)
- SIN3A (SIN3 transcription regulator family member A)
- NUMA1 (nuclear mitotic apparatus protein 1)
- HSPA1L (heat shock protein family A (Hsp70) member 1 like)
- ING1 (inhibitor of growth family member 1)
- DCD (dermcidin)
- FLNA (filamin A)
- DLAT (dihydrolipoamide S-acetyltransferase)
- HDAC1 (histone deacetylase 1)
- ING2 (inhibitor of growth family member 2)
- SUDS3 (SIN3A corepressor complex component SDS3)
- GIT1 (GIT ArfGAP 1)
- RBBP4 (RB binding protein 4, chromatin remodeling factor)
- MAGED2 (MAGE family member D2)
- MYH9 (myosin heavy chain 9)
- PRR11 (proline rich 11)
- RFC5 (replication factor C subunit 5)
- HSPA1B (heat shock protein family A (Hsp70) member 1B)
- FOXK1 (forkhead box K1)
- TUBA3E (tubulin alpha 3e)
- XRCC6 (X-ray repair cross complementing 6)
- MAD1L1 (mitotic arrest deficient 1 like 1)
- SEPTIN9 (septin 9)
- UBQLN4 (ubiquilin 4)
- LMNA (lamin A/C)
- BMP10 (bone morphogenetic protein 10)
- DNAH10 (dynein axonemal heavy chain 10)
- DSG1 (desmoglein 1)
- TUBB6 (tubulin beta 6 class V)
- FOXK2 (forkhead box K2)
- SF3B2 (splicing factor 3b subunit 2)
- ARID4B (AT-rich interaction domain 4B)
- KIF23 (kinesin family member 23)
- CCT4 (chaperonin containing TCP1 subunit 4)
- RPS16 (ribosomal protein S16)
- NAP1L1 (nucleosome assembly protein 1 like 1)
- MAN2A2 (mannosidase alpha class 2A member 2)
- HSPA8 (heat shock protein family A (Hsp70) member 8)
- ARID4A (AT-rich interaction domain 4A)
- NAP1L4 (nucleosome assembly protein 1 like 4)
- CNNM3 (cyclin and CBS domain divalent metal cation transport mediator 3)
- BBX (BBX high mobility group box domain containing)
- PCBP2 (poly(rC) binding protein 2)
- RUVBL2 (RuvB like AAA ATPase 2)
- TRIM21 (tripartite motif containing 21)
- TIGAR (TP53 induced glycolysis regulatory phosphatase)
- SNRPE (small nuclear ribonucleoprotein polypeptide E)
